COLON (BULK TISSUE)
Homo sapiens, Enrichr library ARCHS4 Tissues

Set type: genes most highly and specifically expressed in a cell line or tissue across uniformly processed public RNA-seq samples
Resource: http://amp.pharm.mssm.edu/archs4

Genes (2314):
LEFTY2, UGT1A8, TRPM4, ST6GALNAC1, IGKV1D-12, RASIP1, PLN, SLC25A47P1, VCAM1, HOXB7, CD9, IGKJ2, PDE3A, SH3BP4, PADI2, SLC17A4, SST, TSPAN13, A4GALT, LAG3, TBX10, CAMSAP3, IL22RA2, KCNS3, KRT8,
MMRN1, SELENOP, CRIP1, PCDH1, NET1, KLK1, CCR1, COL15A1, LRRIQ4, TST, YAP1, LRATD1, TMPRSS2, IGHJ5, ARHGEF18, NXPE1, NLRP7, IGKV1OR2-11, TMC4, CRB3, COL3A1, CLDN2, LIMA1, CYP26B1, NR3C2,
IGHV3-13, PPP1R16B, CDC50B, ARSI, SFN, SLAMF1, IGHJ6, TRIM31, NBPF6, DDX60, OTOP3, MS4A8, SUCLG2, C3orf85, JAG2, SCML2P1, CTSE, IGHV1-17, DNASE1L3, NHERF4, IRAG1, PCSK9, IGHV2-70, GZMK, GPRC5A,
CDCP1, LYZ, PTGFRN, ADM, NAT2, PLA2G2A, EDNRB, EPHB2, LGALS2, CXCL12, IGHV3OR15-7, CDC42EP4, MUC1, HOXD4, BHLHE22, SCNN1A, RORC, TNFRSF6B, PKIB, MEP1A, KDF1, CRYM, DAGLA, SLC25A23, GFI1,
JPH1, AGT, IGHD, GBP3, KCTD14, LMOD1, CHST15, MGAT3, MAP2K6, TCF21, CD207, IGHV3-73, ACVRL1, AIFM2, GJA4, APOBEC1, CORO1B, F12, SLC16A3, TMEM92, SMIM31, NIPAL1, IGHV3-22, CSF2RB, IGHV1-46,
TLL1, ANXA13, RHOD, IGKV1D-35, SLAMF6P1, IGLV2-18, LTK, RGS5, IGHV3-36, EDN2, HOXB5, VWA5A, CCDC71L, EPS8L3, SOX17, FBLN1, RPS6KA4, HLA-DRB1, ADAT3, MRC1, IGKV1OR1-1, CEACAM5, AFAP1L2, CBLC, COL14A1,
KCTD5, IGHV3-48, FOXA2, SLC6A8, HTR4, EHF, GLT8D2, ARRDC4, TMIGD1, SH3GLB2, PLEKHS1, SPON1, GLOD5, PHOX2B, HOXB8, CYP2W1, ARHGEF35, COL4A2, RASL11A, SAA2, INSC, MTCO1P3, MPND, SAA1, IGLV2-14,
GPR35, TMPRSS4, S100A9, TRABD2B, IGKV4-1, SCARA3, PAPSS2, EPHB3, FLNB, ADAM15, GSKIP, IGHV1OR15-6, GJB3, SLC37A1, COL7A1, B4GALNT3, IGHV1-18, PRPH, CTAGE15, SOWAHA, CEBPA, SGK2, TP53I3, CYB561, IGLC7,
IGLC4, ASB2, PIWIL4, MTND4P20, EDIL3, PHLDA2, ESPN, TYRP1, ECSCR, TFF1, BACE2, AHCYL2, THBD, ODAM, IGKV1D-27, IGLC1, IGKV1OR9-1, SRC, GLB1L2, HR, DERL3, SLC35B3, TMEM87B, TNS4, IGKV5-2,
ITGB6, MKRN2OS, SPINK1, TSPAN8, DENND2D, FGF10, RTP4, SLC52A2, GATA6, SLC16A14, ABCD1, TSPAN9, RAP1GAP, RAD17P1, IGHV3OR16-12, MYO1D, PLEKHN1, HDC, NAGLU, FAM27B, PROS1, LGR5, EMILIN1, EFNA3, IGLV3-19,
SLC40A1, FIBCD1, DUOXA2, SLC33A2, TMEM72, IGHV1OR15-1, ALPG, IGLV3-16, IGLJ2, CXCR1, NPR1, CCDC68, PLEKHG6, AGR2, KRT24, IGLVI-70, RASD2, IGKV6D-21, GPER1, AMACR, STARD10, HOXA9, HOXB13, TMEM184A, DMRT2,
ENDOD1, IGKV1-13, TRIM40, MUC3A, DES, CEBPD, ZBED10P, MYO5C, FOXL1, RAPGEF3, PLVAP, KIF26A, ANKRD9, IGHJ4, IGHV3-23, PLCB4, MICAL2, CYP2S1, FLVCR2, CXCR3, SLC60A1, PTCHD3P2, CAV1, ILDR1, OIT3,
IGHE, OTULINL, NECTIN1, CASZ1, CILP, DEFB1, CNOT12, IGLJ1, GCOM1, CHGA, PDX1, PRLR, XPNPEP2, MXRA5, IL1RN, GIMAP5, TMEM129, IGHV3OR16-8, SDK1, RBM47, SULT1A2, RNF128, IGKV1-17, PLEK2, ANKRD22,
PLXNB2, WNT6, HAPLN1, FBP1, SHD, PLEC, RCC2P6, ZC3H12A, FPR3, BMP4, MOB3B, APOL1, C4B, C4B_2, MAST2, GCG, MLN, MYO7B, HNRNPUL2-BSCL2, MUSK, HBEGF, HMGN1P7, TMEM139, SLC6A7, DPEP1,
RSPO3, PRKCD, IL22RA1, CDC42EP1, MYO1E, CACFD1, IGLV3-25, VSIG4, SSTR1, MUC5B, PIRT, CASKIN2, UNC13B, IGLV9-49, TMT1B, RFLNA, ATG4A, STAP2, NECTIN2, PLEKHA6, NTN1, USH1C, CYP2J2, GPR142, VANGL1,
CD79A, MBOAT1, CCM2L, CLIC6, CAPN5, CPA6, HOXA6, IGLV1-47, SAMD9, POU2AF1, ANXA10, C1S, IGHV3-15, AMPD1, IGHV3-33, APLNR, ST6GALNAC4, NKX6-3, NBPF4, STXBP6, PLS1, PDLIM1, CD86, KDELR3, ENGASE,
MGLL, CLDN7, SULF2, ISLR, IGHV3-29, PRXL2B, KIAA0040, HMGA1P5, CLDN5, ALDH1A3, IGKV3-7, B3GNT3, SLC22A3, TCP10L3, ALKAL2, MTNR1A, MESP1, KRT18, KRT8P32, CD7, TM4SF20, CIMAP2, GALNT5, PYCR1, MALL,
SEMG2, EFNA1, JCHAIN, BCAR1, TMIGD3, IGLV1-40, CLDN8, TYROBP, TMEM102, HLA-DMB, TLR3, NR2F6, ENTPD5, MYH14, IGHJ3, ADGRF4, IGLV1-36, EFNB1, SLC30A10, TFF2, NEUROG3, SEC16B, ACKR4, GRAMD4, IGHV5-78,
MAP3K6, ADAM33, SERPINA6, SPINK5, HIC1, CXCL13, NAPSB, NOXO1, GJB5, LGALS3, IGKV1D-42, GJB1, SLC35D1, MUC13, PRRG2, MADCAM1, MT1M, SLC6A9, PDGFRA, GJD3, FCRLA, NOXA1, ACKR1, PERP, GGT6,
C1QA, YBX2, FXYD3, ADGRG3, IGHV3-43, PTGDR, UNC93B1, MMP14, PTGER1, IGKV6-21, HDAC11, TMEM238, GRB7, LRRC32, COL1A2, C1QTNF7, PARP10, IGLJ3, IQSEC2, CDKN2B, FZD5, SLC26A3, HOXA10, ANKS4B, SPARCL1,
TFCP2L1, HDHD3, IGFBP4, IGKV2OR2-2, SLAMF7, RSPH1, SAA2-SAA4, SLC39A7, LMNTD2, TM4SF1, IGLV2-33, CD163L1, HHLA2, IGLV2-23, ITPRID2, HCG4P7, SERPINA3, SLC6A10P, LCN6, S100A6, SEMA6D, TAS1R3, ALKAL1, IGLV5-48, ITGB7,
HOXD13, ESRP2, RHOV, NUDT18, IGKJ5, NCF1C, GAS6, DENND1C, IGHV1-14, ARHGEF5, NGEF, PTGS2, ATP8B1, SLC36A1, SYDE1, B3GNT6, MISP, PRAMENP, HOXA5, OTC, IGHV1OR15-9, CCL2, CYP4F2, PRR15, BMP6,
CWH43, CLIC5, TAPBPL, IGLV1-44, LCN2, IGKV1D-8, NAPRT, SH2D7, STYK1, EPHA10, SLC24A3, KLHL25, HOXB6, IGKV1-8, ASS1, LSR, MT1G, SDSL, IGKJ3, CFTR, EFNA4, DBNDD2, PTPRN2, TTLL12, SLC17A9,
PLAAT2, ANO1, TDO2, FBXL14, LAMB3, SPRY4, TLR8, HPGD, BMP2, PHGR1, IGHV6-1, ELL3, NPNT, CTSG, MGP, RSPO2, RAPGEF5, C4BPA, KRT6A, MAS1L, IGHV3-52, PYGB, QSOX1, CLDN4, EPHX2,
IFNLR1, TMEM26, BMX, DNAJA1P5, CD2AP, IGKV1OR2-9, PDZK1IP1, GPR15, ADAP1, KBTBD11, IGKV2-40, CCRL2, XCR1, MEOX2, TRPC7, FDCSP, CXCL1, LRRC66, IL36R, CRACDL, SLC51B, C2, FBLIM1, SCEL, PARM1,
IGHV3-79, SLC26A2, IGKV1D-13, MUC20, STEAP1, GJB4, PNOC, IGHV3-62, IRF8, GALNT18, CPA3, ASPN, HOXA7, NID1, PRSS36, ELF4, CHAT, ADRA2A, COL6A5, RASSF7, ARSH, IGKV1D-37, NAT1, TAX1BP3, CPXM2,
SYNPO, AVPI1, P2RY4, PADI1, PLA2G10, HECTD3, PLPP6, SELE, NUDT8, CD79B, R3HDML, ANXA4, PDGFRB, ARHGEF37, IGHG2, SCNN1B, IGKV3D-20, TRPA1, EMP1, DSP, TMEM54, TPSB2, CD164L2, CDC42EP5, FOXA3,
SEMA3B, CTAGE4, CEACAM3, FAHD2P1, CD1B, ABTB2, IGKV1-33, BICDL2, IGHV3-66, INSL5, SLC46A3, GALNT12, IGHV1-45, CTAGE8, IGKV3D-15, PPP1R1B, IGHV3-65, LRP5, RNASE6, TGFBR2, HLA-DOB, IGLVI-56, SOX18, FCRL4, UBXN10,
TPD52, IGKV1-16, NPY2R, B3GALT4, FERMT1, SULT1B1, CA12, KPNA7, PIGR, GFRA3, HOXD1, TINAGL1, IGHV3-75, MMP28, ACHE, IGHV3-41, ADIRF, RAB17, NEO1, SATB2, SULT1C3, POSTN, ARHGAP27, MIR1199, SLC67A1-AS,
SLC49A4, S100A16, CLEC14A, MMRN2, LGR4, VAV2, PLA2G2F, IGKV1-5, RAB20, CHP2, CLUH, PPIC, IGKJ1, GIMAP6, ARL14, PPARGC1A, SCARA5, KRT19P1, MYZAP, FNDC1, AQP12B, NEURL1B, TRBV29OR9-2, ZBTB7C, CLCA3P,
SACK1G, NXPE4, SYT7, IGLV1-62, ETHE1, IHH, ORMDL3, SRPX2, HID1, WNT4, NGFR, P2RY2, IGKV2-24, UCN3, ITLN2, ACTA2, GLRA4, GSDMB, RASAL1, SNX33, SPATA20, EPS8, CDKN1A, CEACAM18, FFAR4,
LAMC2, TC2N, BEST4, B3GALT5, MMP2, MECOM, CDS1, CCL13, JAG1, BAK1, LURAP1L, NPSR1, NR1I2, AKR7A3, RPS6KA1, BCL2L10, MYRFL, GAL3ST2, IGFBP3, SERPINA1, ATP2A3, SFTPA2, IGHV3OR16-15, MGAM2, IGLV2-5,
ANO7, SMOC2, PCSK1, RNF186, IGHV1-12, BIK, IGKV1OR2-1, IGLV1-50, PLA1A, OR51E1, IGKV2-29, SELENBP1, ACVR1B, CD80, PID1, MEDAG, TNFRSF14, RRBP1, MTUS1, GLYCTK, PWWP2B, GPAT3, PTGDS, CCL14, TP73,
SBNO2, TMEM141, SPMIP10, ALG1L5P, REG4, PLBD1, GUCY2C, SOWAHB, ETS2, CCDC60, AOC3, GMDS, DIP2C-AS1, PTPN21, AGPAT2, CCL21, TTC38, IGKV3D-7, IGHV3OR16-9, SPINK4, OASL, FAM20C, SLCO1B3, EFNB2, PRUNE2,
CA8, ZG16B, FUT6, SPATA18, EPPK1, CA9, FUT4, ERBB2, ABCB1, REP15, JUP, FOXF1, FCN3, ACY3, PTK6, IGKC, NBEAL2, MCIDAS, IGKV2D-29, TLE1P1, GDPD2, FUT3, ZBTB45P2, IGKV3-11, ABCC3,
TLR4, RAB27B, MT-ATP8, KRT12, GOLM1, IGHV1-24, EMID1, ABCG1, GUCA2A, CLDN1, POF1B, PPP1R14C, CSF1R, GREM2, IGHV2-5, ENTPD2, SYT13, ALDH3A1, IGHM, B3GNT8, FUCA1, F13A1, IGHV3-63, GAREM1, PLAU,
LGALS9C, MMEL1, IGLV2-11, HOXA2, FOXQ1, IGHGP, MS4A6A, SLC9A3, IGHV1OR15-4, SLCO4A1, TMEM265, RAMP3, CYP4X1, PRSS2, SEL1L3, A1CF, ZNF524, MUC4, STX19, KRT89P, LGI4, TMC5, SLPI, CXCL6, DAB2IP,
AREG, ABCG8, SEMA4G, HLA-F, CAPN6, NRG1, LTF, TNFRSF17, GPR34, PCDH20, PTPRK, RTEL1, C4A, CXCL3, EPCAM, REG1B, EFNA2, LIPH, CCL11, ROBO4, IGLV3-21, GALNT7, IGHV4-61, SAA4, RNF43,
TMEM82, TBX3, ERN2, B3GNT7, ARHGAP44, EGFL6, IL34, IGHV3-49, ARSL, ADTRP, UGT2B17, SOWAHD, SLC28A3, IGKV1-12, C1QB, MRGPRF, SPAG1, KRT17, BTC, AQP12A, NKX3-2, SOCS3, PHETA2, SLC6A19, MS4A1,
CYS1, DVL1, MMP10, ZNRF2, IGHV3-42, C7, KRT8P45, SLC9A1, ADORA2B, POU2AF3, EHBP1L1, TLN2, FTLP14, CYP4F12, IGKV1-37, ABCC6P2, COL23A1, UGT2A3, FAM151A, SLCO2A1, GPRC5D, BTN1A1, TPSD1, SLC27A4, ST3GAL4,
IGHV7-81, CR2, HNF1B, MTMR11, WFDC2, FAM167B, HOXA13, NHSL3, GBP1, FOXD2, TRAF4, FUT2, UBD, RHOU, PIP5K1B, UTS2R, SRPX, IGHV3-53, SOX30, S100A11P1, CHRDL2, IGHV3-64, RHOC, PLPP1, LAMB1,
DHH, HTATIP2, IGKV3-15, SP6, SEMG1, ABLIM2, RIMS3, FIBIN, LLGL2, LRRC15, CCR2, MPZL2, MEIS3P1, CD3E, PLCD1, CRACD, TMEM63B, HMGCS2, NT5E, TRIM10, MYL9, BNIP3P4, TMEM61, SLC2A13, ANXA3,
TMEM125, DMTN, TGFBI, MRAP2, HAS3, EVPL, ENTPD7, CIDEC, ANPEP, AKR1B10P1, KLK14, GBA3, COL16A1, ITPKC, TGFA, IRF6, LYVE1, A2M, TBC1D2, IGKV1OR2-108, CEACAM7, HSD17B2, FCGR3A, RHBDL2, ABCG2,
HMX3, FZD10, KLK12, UGT2B15, GALNTL6, KLK8, IGKV1OR2-6, FGL2, C3, KLK6, GIPC2, NPDC1, TNS2, IGKV2D-28, ARHGEF34P, TGM3, EPB41L4B, TRIP10, ENTPD6, AGR3, DPAGT1, EVX2, FRZB, MINK1, GEM,
EGLN3, SEMA3G, TEX11, TM4SF5, ISOC2, CA2, SLCO2B1, IL10RA, SAPCD2, CDC42BPG, PYY, TUBAL3, DUOXA1, IGSF3, TIFAB, SERPINF2, SP5, SMIM22, BCL2L15, MYH13, JPH2, CHRM1, HOXA3, CXCL14, ACADS,
ADAMTSL1, DCN, ENTPD3, ERBB3, CTSK, PGAP4, CNN1, CASP5, TSPAN11, C8G, ZBTB42, KIFC2, SLC16A9, RETREG1, RARRES1, AXIN2, DNAJC22, SLC7A4, TNFRSF13B, HLA-DRA, TDRD10, WNK4, LHX6, TMEM37, IGKV1OR10-1,
BIRC3, PI15, BCL2L14, KL, EPS8L2, ADH1B, IL1R1, CEACAM1, GJA5, MOGAT2, HNF4G, DSG2, IGLV7-46, ESRRA, IGLV3-13, ERRFI1, ROR2, TCN2, PDCD1, IGLV2-28, HK2, IL22, PSG4, TNFSF10, ASB13,
FAM177B, CDC42BPB, AKR1C3, DDR1, FHL5, CHMP4C, OR7E14P, IGKV2D-18, MYCL, IGHV3-7, ANGPTL2, KIAA1671, IGLC2, MDFI, CA4, SPDEF, SLC35C1, EGFR, HTR3E, ZFYVE28, LGALS4, PROK2, ERLN, TSPAN15, KCNE3,
MROH6, VNN1, RAB43, HOXD11, SACK1B, TRIM29, ADGRF5, KLK4, CDX1, CAPN13, GDPD3, DIO3, HOXA11, KRTAP5-2, IGHV4-55, BCL3, SERPINB5, IGKV2D-40, TMEM171, CLC, TM4SF18, MAB21L2, VDAC2P3, FGFR4, SDCBP2,
RILP, KCNQ1, RPP25, SEMA3C, SEMA4B, EYA2, CCNO, ALOX5, FOSL2, IGKV2OR22-4, ACTL10, CASP7, OXGR1, LRFN4, TFF3, ISX, ADCK5, SEPTIN10, TSPAN12, FMOD, SLC1A1, SLC44A4, ADGRG6, NPAS2, KLHDC7A,
SSH3, IGHV4-4, ARHGAP39, NMUR2, ABCB11, ZNF703, ADAMDEC1, LYPD8, CXCR2P1, CFI, SEPTIN8, NKX2-3, HMOX1, RGS1, ANG, CRYBB3, TMTC2, TINAG, INPP5J, G0S2, RARRES2, SERPINB7, VSIG2, ZMYND15, SLC25A43,
CAPN15, ZNF768, PIM3, UGT1A6, RNF19B, CXCL11, EXT1, GPX2, KCNK5, TOR4A, RTKN, PLA2G12B, LPAR5, ITGA6, ST14, PROM1, LGALS9, ITM2C, ADCY6, ZSWIM5, SIGLEC6, DPT, HSD11B2, BAIAP2L1, SLC52A3,
DMBT1, SRMS, L1TD1, MTARC2, CD27, FCGR3B, TRIB1, ARHGEF15, LRP4, BLK, CDA, HCK, GPR20, VIPR1, OR2I1, CLCA4, PRR5L, IGHV3-38, IGHV7-27, ADGRG7, OTOP2, SCRIB, PAQR5, SERPINB3, PRSS3,
CLMN, CCDC3, RASSF10, PRAC1, FBXO32, SH3BGRL2, ACTG2, IGHV1-2, MYEOV, FOXE3, GUCA2B, VPREB3, ITGA2, BFSP2, SMTN, IGHV1-3, ALS2CL, LAMA3, SYBU, MYO5B, ZNF511-PRAP1, MOGS, COL5A2, MZB1, CDX2,
TWIST2, GRHL2, REG1A, MS4A4A, FHIP1B, LTBP4, MEOX1, IGKV2-30, MAPK13, OTUB2, NDRG1, OR2S1P, OAF, PLAC8, STEAP3, NR5A2, BEST2, ASL, KIF16B, TUBBP5, ATP10B, LRG1, RASSF6, IGKV1OR-2, PTPRF,
PGLYRP3, TTC39A, PDE9A, KCNQ4, TMEM164, SULF1, FGF7, TMCC3, TCIM, DSG4, CLEC10A, STS, SPATA2L, AIFM3, RAVER2, GNG12, VSTM5, MYRIP, CTSH, TTLL6, NACC1, MMP15, XDH, OAS1, SULT1A4,
NPY6RP, SQOR, ALPI, CPZ, PLA2G4F, GUCY2GP, LY75, IGHV1OR16-1, VIL1, DLG3, ID1, MICOS10-NBL1, RAI2, BCL6B, IGLV5-37, MGAT4B, ZDHHC23, SLC26A6, LRRC1, IGHV3-25, URAD, ZDHHC1, RSPO1, RELB, EFHD2,
IGLV3-12, CREB3L1, CFB, TXNDC5, ATP1B1, HOXD9, GDF15, TNFSF11, VWA1, COBL, LRIG3, C3AR1, IGKJ4, SLC35A2, FOXS1, MNX1, UBE2FP1, IGKV2-26, SERTM2, SDR16C5, THEM6, TSPAN1, IGLV1-41, BDKRB2, NEU4,
GNA14, MMP7, ADAMTS14, SSC5D, IGLV3-10, KRT40, SIRT6, CDHR2, MUC12, TNK1, IL17REL, BHLHE41, IGKV1D-17, SLC49A3, SACK1H, SOSTDC1, IGHV3-74, ASAP2, TJP3, HLA-DQA2, GPR25, ADH1C, FABP2, KRT9, IL26,
SMPD2, IGLV2-8, FEV, ELOVL7, IL7, CMTM4, KLHDC9, FBXL19, SMPDL3A, SH2D4A, PROB1, SH3RF2, SH3D19, APOBR, PROM2, HS3ST6, CPNE5, RAB3IL1, MMP12, HYAL1, PTGER4, DEFA5, PTPRB, ABCA12, DUSP8,
KRT8P8, KLK15, GIMAP8, CA1, HLA-U, LUM, ISY1-RAB43, IGHV4-34, MYRF, PRSS16, USP43, GFER, HSPG2, MMP25, BOK, NRARP, IGHJ3P, OLFML1, SLC16A5, IGKV1D-39, MATN2, LMO7, ADORA3, GRIK3, TMEM238L,
DHRS11, SLC39A14, KRTCAP3, UAP1, CCL23, TMEM253, IL32, PCDH18, P3H2, TLDC2, OBP2A, FURIN, CH25H, PGAP6, GALNT3, CANT1, IGLV3-1, MAFK, MST1R, MUC2, PIK3C2B, CYBB, CCL20, P2RY1, MMP9,
SSTR5, KRTAP5-5, TEF, APH1A, ABI3, SLC5A9, BTNL3, CCN4, TPRN, HCAR2, TP53INP2, CAPN11, SNX7, CES2, AGRN, COX4I2, RNF183, SACK1E, FOLR2, EFEMP1, HGF, MTRNR2L2, ACOX2, BARX2, MYO15B,
MED28P3, CCL24, KAZALD1, TMEM45B, PHETA1, IGHV1-58, CAPN8, CD209, SDC1, ABCC13, INF2, PGAP3, NBL1, IGLV4-3, TRIM15, MSLN, CAMK2N1, ACE2, COL1A1, RXFP4, IGKV1D-33, EEIG1, FOXO4, MET, IGLV5-45,
MMP3, KLK3, AEBP1, TAGLN, LIPM, DLL1, SH3BP1, IDO1, ANO9, PLCB3, CYP2C18, PTGFR, CFH, ARHGEF16, NDNF, ITPRID1, TNC, TOX3, B3GNT5, CXCL10, CAPN9, COL9A2, SIPA1L2, SIX5, MUC5AC,
MYOF, ARHGEF10L, OVOL2, HTRA3, CALR4P, RASL12, OMP, CD1D, MEF2B, KRT8P3, TYMP, CORO2A, UNC5CL, RIPK4, LXN, IL33, PRSS8, LRRC31, IGHV3-11, HPSE2, CXCR6, OR7E47P, ADAMTS9, PLEKHG7, AXDND1,
LYPD6, REM1, IGHV3-30, CD14, ZDHHC3, NOSTRIN, EIF2AK3, CA7, IGLV8-61, HSD3B2, BCL2L2, FBXL6, IGHV4-39, NANOGP7, KIRREL1, IGHV3-20, FOXN1, P2RY14, ITGA8, IGHG1, PRAC2, IGHA1, STUM, TNFRSF11A, KRT19,
IGKV2D-24, MIA, NIBAN2, DEFA6, IGLV3-27, OPLAH, GALNT8, CREB3L3, GALE, SLC67A1, ACTG1P22, COL17A1, DGKQ, TM6SF2, PRELID2, PPP1R14D, NAGS, IGKV2D-30, GPR160, KRT8P11, PSCA, TMEM214, CLDN23, HOXD10, XKRX,
EBI3, PI4K2B, MEP1B, TEAD4, TLX2, UGT2B7, IGHV7-34-1, GIPC1, AQP5, PKP3, IGHV5-51, BSPRY, BTNL8, IL21, LRP10, HEPH, SLC39A2, IGHV3-71, TNFSF13, TTC22, KITLG, ABHD17C, ALDH3B2, EFCC1, FRAT2,
SLC27A2, CCL18, MYO1C, GALNT4, SYT8, SMIM2, SLC13A2, VMO1, ZBTB45P1, FOXF2, AQP8, OR5BA1P, HKDC1, FAM110C, GPR55, FER1L6, LRRC26, MARVELD3, IGKV1OR22-1, FA2H, SMAD6, ARHGAP32, MIER3, IGHV3-19, HYAL2,
SELP, INAVA, HES4, CBLIF, AKAP1, PLAT, COL12A1, SLC45A4, SCGB2A1, CD177, ADCY4, BATF2, IGHV2-26, IGHV3-35, IL4R, CCL15-CCL14, ZNRF2P1, SPACA4, HOXD8, FAAH2, MFAP4, CCL17, PRSS12, SPRY2, NNMT,
IGLC6, HOXA1, EXOC3L4, CD1E, SLC12A7, CTSS, C2CD4B, PSORS1C1, CRYBG2, KRT6B, GRM8, SPSB1, KLRB1, PGM5, LEFTY1, FGFR3, GZMA, TBX2, SYTL5, GPRC5C, VILL, LGALS3BP, LRRC45, IGKV3D-11, TCIRG1,
NXPE2, ELMO3, SLC44A3, S100A10, MFSD6, NR1H4, IGKV1D-43, METTL24, CD93, CYP7B1, RNASE1, ASPG, CALML4, DQX1, CCL19, HPDL, MS4A12, TDRD5, CYGB, EXOC3L1, IL13RA2, GRHL3, KIF12, EDN3, PPP1R26,
LRIT2, NHERF2, DHRS9, S100A7, SOX10, SERPINB4, STAB2, TLCD4, KCNN4, OLFM4, SERINC2, SLITRK6, PTPRR, FCGR2B, BMP5, F2RL1, IGSF9, CEACAM6, PRAP1, GPRIN2, PPARD, PLXNA2, EDAR, MAS1LP1, SIAE,
CNKSR1, IGHV3-60, PPP2R5B, ATP2C2, ZBP1, KCNMA1, FAT1, CD19, ACSL5, IGHVII-31-1, CXCL9, MUC20P1, TPSAB1, LONRF3, GLP2R, ME1, CRAT, COL6A2, PPARG, PRSS22, PRIMA1, FZD1, WNT5B, RETNLB, CRACR2B,
IGKV1-39, PPP1R36, WLS, UNC5C, LY6D, OSBPL7, CYP4F24P, VDR, RAB15, FCAMR, HNF1A, ARHGAP42, MMP1, SCNN1G, IFI27, EDN1, ACSM1, CXCL5, IGKV1-6, IGLV4-60, ATOH1, GOLT1A, ESRP1, GAL3ST1, OVOL1,
TRPM5, UNC5B, LHFPL7, KDR, IER3, ZNF219, MELTF, ITGB4, LPCAT4, ENPP3, RRAS, BLNK, REG3A, NID2, ACP5, MT-ND3, PARP3, SOCS1, TGM2, NBPF7P, EDNRA, DOLPP1, KIAA1217, LMNA, UGT8,
HOOK1, TCEA3, TEAD3, PKHD1L1, ANKDD1B, CHCHD10, PAQR8, IGLC5, IGHV1-69-2, RAMP2, FZD8, ASCL2, ITPR3, FGFBP1, PKDCC, VWA2, IGHV3-47, ABHD3, C1QTNF5, ADAMTS15, KIR2DL4, CAVIN3, SGMS2, RNASE4, TXNDC11,
PLSCR4, CCL15, BAIAP2L2, CCR5, KRT20, PCK1, MYOCD, CTSZ, IGLV6-57, CHAD, EPN3, MNMIP1, KIF13B, S100A8, PRDM1, IGKV3OR2-268, KLF16, SCT, HOXD3, RAB19, TLX1, IGHV4-28, GPRIN1, HES6, IGLV2-34,
IL20RA, GPC4, CLRN3, SECTM1, LRRC19, FOXA1, RAPGEFL1, CDH5, ITPKA, CASP1, FAM25G, NR2F2, ENTPD8, BCO1, CKMT1B, MACIR, IL17RE, CDHR5, MYH11, MYH15, IGHV3-21, IGLV4-69, IGFALS, CCDC183, IL2RB,
DOC2B, DUOX2, GPR39, ABCC6P1, IGHJ2, MPEG1, MAOB, FAM3D, IGLL5, CD1C, MICALL2, IL1R2, IGHV7-56, STBD1, TNFRSF21, DOK4, AP1S1, MAOA, CYP39A1, ALDOB, CLDN3, MAP7, GIMAP1-GIMAP5, HSPA12B, DNMBP,
IGLCOR22-1, PPP1R16A, KRTAP5-1, CDH1, ACSS2, IGHV3OR16-13, TENT5C, TP53I11, AADACP1, IGLV1-51, LGALS9B, OSM, SNAI2, SAMD13, HOXB9, SHB, TRIM47, ENPP7P11, SPR, ZG16, SPINT1, PLCD3, WNK2, LDHD, BCAS1,
TECTB, PPFIBP2, TMEM51, TNFRSF18, PRR15L, RHPN2, SLAMF8, CD24, LIF, FATE1, TSHR, ITLN1, FABP1, MT1E, PMP22, GNA11, CACNA1H, HNF4A, C1QTNF1, XK, RBBP8NL, MAL2, PKDREJ, IL15RA, ARHGEF25,
FRMD3, IGKV2-4, TPSG1, IGLVI-63, CARD10, AKR1B10, ACE, CLEC3B, IGKV3-20, PTPRH, CDH17, IGLV10-54, SHROOM3, FAM43A, TMEM176A, ZBTB7B, SLC9A2, BTN3A3, CHPF, LFNG, MFSD2A, IGHG4, SI, CRYL1, FAM81A,
VWF, ITGA9, STAB1, SLC10A5, GFUS, PDK4, P2RX2, RAB25, COL6A1, SLC45A3, EVX1, FLNC, KCNK1, C2CD4D, IGKV2D-26, LAD1, EPHA2, ETV7, FCGBP, TMEM176B, MROH3P, IGKV1OR2-118, PKP2, SLC29A2, HOXB3,
GAS2L1, CD177P1, CTNNA1P1, CLTB, IGHV3-16, CEP170B, GPD1L, MXRA8, HAND2, RHBDF1, C1QC, PPFIA3, HMCN2, COL4A1, HEPACAM2, IGLV5-52, PLXNB1, IGHV1-69, CXCL2, IGHV3-6, ADGRL4, IGHA2, PITPNM3, FBLN2, AQP1,
OSBPL5, MLPH, HGD, P2RY13, HCG4B, TDP2, STARD13, COL5A1, KRT16, SOD3, TICAM1, KLF5, ADCY5, MXD1, AGFG2, PNLIPRP2, IGLV3-22, IGKV1-27, SLC25A10, IGHG3, MARVELD1, IL13RA1, S100P, IL18, EPS8L1,
PDZRN3, OR2A7, LPAR1, VIP, MCU, TSPO2, GPA33, TMEM200A, IGHV1OR15-2, LYPD6B, KLF4, SIGLEC1, EGFLAM, DTX4, BHLHA15, CGN, CHMP4B, GCNT3, TDRD7, METRNL, IGLV3-9, CDHR1, SLC35D2, ACER2, ACKR3,
DEGS2, PTGS1, SHROOM1, HCAR3, RNPEPL1, HRCT1, MUC17, PI3, SLC6A14, ADGRA2, PLAAT4, NOX1, IGHV4-31, GPR153, TNXB, RIPK3, TRANK1, SOWAHC, ELF3, SPRR1B, PLEKHG1, IGKV1-9, COL13A1, DDC, TEK,
TCN1, IGKV7-3, AOC1, EPAS1, C1orf116, FHIP1A, PCOLCE, SERPINA9, GSN, PRKCZ, UGT1A10, INPP1, IGHV1-67, SMIM5, TMCO4, PITX1, TMEM150B, MFSD6L, COMTD1, IGHJ1, CSF3, LCN10, FAM171A1, PRKG1, MT1H,
CES3, DLL4, AP1M2, RETSAT, NPY4R, FRMD1, IGFBP5, KRTAP4-1, SLC5A1, GASK1B, CCL28, NPY4R2, IGKV2-28, IGLC3, CKMT1A, IGKV2-18, PLEKHA7, ABO, RTEL1-TNFRSF6B, SMPDL3B, CPTP, TMEM62, ZNF787, IGHV3-72, IGKV1D-16,
CMA1, GBP2, IGLV7-43, NRTN, GGT8P, SLC22A23, ZSWIM5P2, SLC39A5, CYSTM1, MXRA5Y, SEMA3F, PIGZ, GGT1, NANOS2, ITGA3, CTLA4, CLCA1, TMEM100, ACVR1C, CCL8, ST6GALNAC6, SLC15A3, COL18A1, SMPD3, IGHV4-59,
BGN, CNNM4, CMKLR1, AZGP1, CEMIP, DGAT1, GJB2, SPNS2, MYO1A, C1R, P2RY10, ADH6, NIPAL2, IL17A
